ppib
Homo sapiens, Harmonizome dataset GeneRIF Biological Term Annotations

peptidylprolyl isomerase B (cyclophilin B). The protein encoded by this gene is a cyclosporine-binding protein and is mainly located within the endoplasmic reticulum. It is associated with the secretory pathway and released in biological fluids. This protein can bind to cells derived from T- and B-lymphocytes, and may regulate cyclosporine A-mediated immunosuppression. Variants have been identified in this protein that give rise to recessive forms of osteogenesis imperfecta. [provided by RefSeq, Oct 2009] (NCBI Entrez Gene Database, 5479)

Set type: biological term
Association: gene-biological term associations from literature-supported statements describing functions of genes
Measurement: association by literature curation

Genes (2):
- PPIB (peptidylprolyl isomerase B)
- FKBP10 (FKBP prolyl isomerase 10)
